Organism: Homo sapiens
Source: DisGeNET, all sources
Class: Finding

Score 0.1 to 0.3 (6):
COL2A1, GJB2, IGF2, SOX11, ARID1B, H19

Disease: Short distal phalanx of the 5th finger
UMLS: C1836674
